Organism: Mus musculus
Source: TFLink, small- and large-scale evidence

Targets (3):
Oscar, Col1a2, Nfatc1

Transcription factor: Ciita (class II transactivator)
